ESRP1
Homo sapiens, Enrichr library BioPlex 2017

Set type: proteins that physically interact with the named protein or belong to its complex
Resource: http://bioplex.hms.harvard.edu/

Genes (11):
ATXN2, ELAVL2, GPATCH8, HELZ, RBPMS, RBPMS2, RGPD3, RGPD5, RGPD8, THUMPD3, ZNF703
